# MTNR1 Signaling

Organism: Homo sapiens
Source: Enrichr library Elsevier Pathway Collection
Set type: genes taking part in a curated pathway
Resource: http://www.transgene.ru/disease-pathways/

Genes (15):
MTNR1B NFE2L2 RAF1 GNAQ CREB1 MAPK3 MAP2K1 MAP3K1 GNAI1 MTNR1A JUN MAP2K2 GNAS FOS MAPK1
